Disease: nephrotic syndrome type 23
Species: Xenopus tropicalis
Database: Alliance of Genome Resources disease annotations
Description: A familial nephrotic syndrome characterized by onset of proteinuria in the first or second decade of life, mesangial hypercellularity, focal segmental glomerulosclerosis, and effacement of podocyte foot processes that has material basis in homozygous or compound heterozygous mutation in the KIRREL1 gene on chromosome 1q23.1.
Identifier: DOID:0112266
Synonyms: KIRREL1-RELATED CONDITION; NPHS23
Parent terms: is a autosomal recessive disease; is a familial nephrotic syndrome
Evidence codes: IEA electronic annotation

Associated genes (1):
- kirrel1 (kirre like nephrin family adhesion molecule 1): implicated via orthology, IEA based on KIRREL1 (Hsa)
